# oculomotor nerve development

Organism: Gallus gallus
Source: Gene Ontology annotations
Aspect: biological process
Evidence codes: IEA electronic annotation

The process whose specific outcome is the progression of the oculomotor nerve over time, from its formation to the mature structure. This motor nerve innervates all extraocular muscles except the superior oblique and the lateral rectus muscles. The superior division supplies the levator palpebrae superioris and superior rectus muscles. The inferior division supplies the medial rectus, inferior rectus and inferior oblique muscles. This nerve also innervates the striated muscles of the eyelid. Pupillary constriction and lens movement are mediated by this nerve for near vision. In the orbit the inferior division sends branches that enter the ciliary ganglion where they form functional contacts (synapses) with the ganglion cells. The ganglion cells send nerve fibers into the back of the eye where they travel to ultimately innervate the ciliary muscle and the constrictor pupillae muscle.

Genes annotated directly (1):
- ACKR3 (atypical chemokine receptor 3): involved in, IEA

Identifier: GO:0021557
Synonyms: cranial nerve 3 development; cranial nerve III development
Parent terms: is a cranial nerve development; part of preganglionic parasympathetic fiber development
